TIGD3 (tigger transposable element derived 3)
Homo sapiens, ChEA3 tissue library, heart

Content: genes co-expressed with the factor in samples of this tissue

Co-expressed genes (300):
DDX28, HAPLN2, MRM1, GAS2L1, SDHAF1, IGSF8, CSDC2, FBXL15, HDHD5, DOHH, TMEM203, DCXR, MRPL54, SLC33A2, TUSC2, TST, MRPS18A, PORCN, OXLD1, CCDC51, BCAT2, EMC6, ATG4D, PLEKHF1, GCAT,
ECHS1, BORCS6, SLC39A3, AURKAIP1, BCKDK, RP5-1187M17.10, SMIM29, MIGA2, PCBP4, GLI4, PSMB6, NUDT16L1, MRPL28, ZNF865, MRPS34, MACROD1, NAXE, FLYWCH2, HIPK4, IZUMO4, MCAT, POP7, ZNF511, UQCC4, PTGES2,
ZNF524, CLPP, PMPCA, TMEM177, FPGS, TENT5B, PSMD8, RPP25L, MRPL12, HSD17B10, NR1H2, SMPD2, MRPL38, SLX9, PITX3, DRAP1, PCYT2, MRPS26, SURF1, MYPOP, ITPK1, CLTB, CMC4, PREB, CFAP77,
TIMM17B, ABHD8, C16orf86, TMEM129, UBTD1, HINT2, TWF2, ARL8A, CCDC106, ZBTB42, RANGRF, PARL, TMEM186, PAM16, LAMTOR1, COMTD1, PGP, RPUSD1, HOGA1, MCRS1, ASB13, PPM1J, RABGGTA, ICAM3, ENTPD6,
MPV17L2, LRRC73, KCNAB2, RPS19BP1, SNPH, CCDC107, GPSM1, GTPBP6, ACADS, NDUFS3, FIZ1, F8A1, ROGDI, CHCHD2, NDUFAF8, DYNC2I2, ANTKMT, MRPL49, DPH2, SLC35A4, CD320, ACOT8, TMEM201, PRX, ZER1,
TMED1, RNF5, GNMT, EXOSC7, POLR2I, SHISA4, POMGNT2, DDT, PRADC1, FAM174A, LIN7B, METTL26, SARS2, PITHD1, RP11-599B13.6, BBLN, FASTK, NAA38, UBL7, FRAT1, HAX1, RBM42, HES6, EIF4EBP3, TUFM,
ERAL1, CHLSN, SLC27A4, PYCR2, NDUFS8, AGTRAP, EXOSC5, RIDA, RSAD1, SHISA8, MRPL16, IKBKG, UBL4A, WRAP73, CHADL, ZNF408, SIGIRR, EBP, CYSTM1, LAGE3, NDUFB7, TMEM160, ZNF787, TPRN, BCL7B,
CYC1, SLC6A8, SERTAD3, MPND, LRRC14, PNMT, ZNF784, SPATA2, ZFTRAF1, FBXW5, GSK3A, INPP5K, C1orf53, SPDEF, SNRNP25, MRPL24, C19orf53, RNF208, MAF1, PEX16, ADRM1, B4GAT1, GADD45GIP1, NDUFB8, IDH3G,
CTU2, ADCK5, AC129492.1, PDXP, CDC34, ZNF319, ABHD14A, CH507-9B2.3, JMJD7, DECR2, TPSD1, HMBS, POLRMT, WDR83OS, SLC16A11, FAM234A, MRPL58, MTFP1, DNPH1, XTBD1, SMIM20, THEM6, SLC25A42, NDUFA13, SSNA1,
MRPS24, SLC25A11, EVI5L, MZT2B, R3HCC1, COQ8B, C6orf136, ISOC2, RAB40C, ATP5MC1, GEMIN8P4, INPP5J, MSRB1, RRS1, NAXD, EIF5A, DMPK, AVPR2, UBL5, TBCB, BABAM1, RHBDD3, ANKRD2, SMG5, THAP11,
IQSEC2, PFDN6, SURF2, COASY, NOC2LP1, NFKBIL1, ZNF219, MUL1, LRP3, CPTP, NRTN, RPSAP70, ARF5, ZNF768, MRPL34, NR2F6, TPRA1, C11orf68, NELFB, SLC61A1, SPATA24, MED25, MAIP1, HARS2, LSM10,
B3GALT4, CIAO2B, BCS1L, MPG, GPC1, TMEM120A, MAP3K10, TIMM10, ARHGDIG, PPEF1, SPSB3, COX4I1, YBEY, THAP4, C8orf82, ATP6V0B, COPS7A, BRMS1, COMMD5, CUEDC2, DCAF15, CDIPT, TMEM222, CDIP1, FO538757.1
